# congenital myopathy 22A

Organism: Mus musculus
Source: Alliance of Genome Resources disease annotations
Evidence codes: IEA electronic annotation

A congenital myopathy that is characterized by onset of muscle weakness in utero or soon after birth and that has material basis in homozygous or compound heterozygous mutation in the SCN4A gene on chromosome 17q23. Biallelic mutation in the SCN4A gene also causes severe fetal congenital myopathy 22B.

Associated genes (1):
- Scn4a (sodium channel, voltage-gated, type IV, alpha): implicated via orthology, IEA based on SCN4A (Hsa)

Identifier: DOID:0081354
Synonyms: classic congenital myopathy 22A; CMYO22A; CMYP22A
Parent terms: is a autosomal recessive disease; is a congenital myopathy
